# PD084318

Organism: Homo sapiens
Source: Probes & Drugs

Targets (6):
- MMP2 (matrix metallopeptidase 2): biochemical pActivity 6.95
- MMP13 (matrix metallopeptidase 13): biochemical pActivity 7.16
- MMP1 (matrix metallopeptidase 1): biochemical pActivity 5.2
- MMP14 (matrix metallopeptidase 14): biochemical pActivity 5.68
- ADAM17 (ADAM metallopeptidase domain 17): biochemical pActivity 8.47
- MMP9 (matrix metallopeptidase 9): biochemical pActivity 6.06
